Panel: Hypertrophic cardiomyopathy
Organism: Homo sapiens
Source: PanelApp Australia gene panels (green: diagnostic grade; amber: borderline; red: low evidence)
This panel contains genes associated with hypertrophic cardiomyopathy or isolated left ventricular hypertrophy (including sarcomere, sarcomere-associated and syndromic conditions), typically with onset in adolescence or adulthood. For early-onset hypertrophic cardiomyopathy, or in the presence of additional features suggestive of an underlying metabolic or syndromic disorder please consider the Cardiomyopathy_Paediatric panel. Where the type of cardiomyopathy is unclear, consider using the Cardiomyopathy Superpanel. This panel was developed by VCGS and is maintained by VCGS and RMH. It has been compared against the Genomics England 'Hypertrophic Cardiomyopathy - teen and adult' panel and incorporates gene-disease validity assessments by the ClinGen HCM working group (PMID: 30681346), 5/8/2020 and Hereditary Cardiovascular Disorders Gene Curation Expert Panel (PMID: 39132495).
Parent terms: is a Cardiovascular disorders

Genes on the panel (65):
- DES (desmin): green, (monoallelic; Desminopathy) PMID:39132495
- LAMP2 (lysosome associated membrane protein 2): green, (x-linked; Danon disease (MIM#300257)) PMID:30681346
- FHOD3 (formin homology 2 domain containing 3): green, (monoallelic; Cardiomyopathy, familial hypertrophic, 28, MIM# 619402) PMID:32335906 PMID:31742804
- TTR (transthyretin): green, (monoallelic; Amyloidosis, hereditary, transthyretin-related MIM#105210) PMID:28475415 PMID:31554435
- SVIL (supervillin): amber, (biallelic; Myofibrillar myopathy, MIM#619040) PMID:32779703
- DSP (desmoplakin): red, (monoallelic; Hypertrophic cardiomyopathy, MONDO:0005045)
- CORIN (corin, serine peptidase): red, (biallelic; ?Cardiomyopathy, familial hypertrophic, 30, atrial (MIM:620734)) PMID:37913506 PMID:15637153
- KLHL24 (kelch like family member 24): green, (biallelic; Cardiomyopathy, familial hypertrophic, 29, with polyglucosan bodies, MIM#	620236) PMID:27798626 PMID:27889062
- PLN (phospholamban): green, (monoallelic; Cardiomyopathy, hypertrophic, 18	(MIM #613874)) PMID:30681346
- MYH6 (myosin heavy chain 6): red, (monoallelic; Hypertrophic cardiomyopathy, MONDO:0005045) PMID:30681346
- PHLPP2 (PH domain and leucine rich repeat protein phosphatase 2): red, (monoallelic; Hypertrophic cardiomyopathy MONDO:0005045, PHLPP2-related) PMID:40634996 PMID:29628444
- ACTC1 (actin alpha cardiac muscle 1): green, (monoallelic; Cardiomyopathy, hypertrophic, 11	612098)
- RAF1 (Raf-1 proto-oncogene, serine/threonine kinase): green, (monoallelic; Cardiomyopathy, dilated, 1NN MIM#615916; Noonan syndrome 5 MIM#611553) PMID:24777450 PMID:39132495
- GAA (alpha glucosidase): red, (biallelic; Glycogen storage disease II, MIM#232300) PMID:27142047
- C1QBP (complement C1q binding protein): red, (biallelic; Combined oxidative phosphorylation deficiency 33, MIM#617713) PMID:28942965
- TRIM63 (tripartite motif containing 63): green, (biallelic; Cardiomyopathy, familial hypertrophic, 31, MIM# 621270) PMID:30681346 PMID:32451364
- CAV3 (caveolin 3): red, (monoallelic; Cardiomyopathy, familial hypertrophic, MIM#	192600) PMID:14672715 PMID:27483260
- TPM1 (tropomyosin 1): green, (monoallelic; Cardiomyopathy, dilated, 1Y, 611878; Cardiomyopathy, hypertrophic, 3, 115196) PMID:31270709 PMID:30681346
- OBSCN (obscurin, cytoskeletal calmodulin and titin-interacting RhoGEF): red, (monoallelic; Hypertrophic cardiomyopathy) PMID:30681346 PMID:26573135
- TTL (tubulin tyrosine ligase): red, (monoallelic; Hypertrophic cardiomyopathy, MONDO:0005045, TTL-related) PMID:40779454
- MT-TI (mitochondrially encoded tRNA isoleucine): green, (mitochondrial; Hypertrophic cardiomyopathy) PMID:12767666 PMID:30025578
- SLC25A4 (solute carrier family 25 member 4): green, (both monoallelic and biallelic; Mitochondrial DNA depletion syndrome 12A (cardiomyopathic type) AD MIM#617184; Mitochondrial DNA depletion syndrome 12B (cardiomyopathic type) AR MIM#615418) PMID:16155110
- MYH7 (myosin heavy chain 7): green, (monoallelic; Cardiomyopathy, hypertrophic, 1, MIM#	192600) PMID:30681346
- VCL (vinculin): red, (monoallelic; Hypertrophic cardiomyopathy, MONDO:0005045) PMID:17097056 PMID:30681346
- RIT1 (Ras like without CAAX 1): green, (monoallelic; Noonan syndrome MONDO:0018997) PMID:39132495
- PDLIM3 (PDZ and LIM domain 3): red, (monoallelic; Hypertrophic cardiomyopathy) PMID:30681346 PMID:26455666
- POPDC2 (popeye domain cAMP effector 2): green, (biallelic; Cardiac conduction disease with or without cardiomyopathy 2, MIM# 621367)
- ACTN2 (actinin alpha 2): green, (monoallelic; Cardiomyopathy, hypertrophic, 23, with or without LVNC, MIM#	612158; ACTN2-related cardiac and skeletal myopathy, MONDO:0700349) PMID:30681346
- GLA (galactosidase alpha): green, (x-linked; Fabry disease (MIM# 301500)) PMID:30681346
- TNNI3 (troponin I3, cardiac type): green, (both monoallelic and biallelic; Cardiomyopathy, hypertrophic, 7, MIM#	613690) PMID:30681346
- TNNC1 (troponin C1, slow skeletal and cardiac type): green, (monoallelic; Cardiomyopathy, hypertrophic, 13 (MIM# 613243)) PMID:30681346 PMID:11385718
- KCNQ1 (potassium voltage-gated channel subfamily Q member 1): red, (monoallelic; Hypertrophic cardiomyopathy, MONDO:0005045)
- MYL3 (myosin light chain 3): green, (monoallelic; Cardiomyopathy, hypertrophic, 8, MIM#	608751) PMID:30681346
- TTN (titin): amber, (monoallelic; Hypertrophic cardiomyopathy MONDO:0005045) PMID:27625337 PMID:31628103
- RPS6KB1 (ribosomal protein S6 kinase B1): amber, (monoallelic; Hypertrophic cardiomyopathy, MONDO:0005045, RPS6KB1-related) PMID:34916228
- MYH7B (myosin heavy chain 7B): amber, (monoallelic; Hypertrophic cardiomyopathy, MONDO:0005045, MYH7B-related) PMID:32207065
- NEXN (nexilin F-actin binding protein): red, (monoallelic; Cardiomyopathy, hypertrophic, 20, MIM# 613876) PMID:20970104 PMID:30681346
- UQCRFS1 (ubiquinol-cytochrome c reductase, Rieske iron-sulfur polypeptide 1): red, (biallelic; Mitochondrial Complex III deficiency; lactic acidosis) PMID:31883641
- MYOM1 (myomesin 1): red, (monoallelic; Hypertrophic cardiomyopathy, MONDO:0005045) PMID:27600940 PMID:26656175
- MYPN (myopalladin): red, (monoallelic; Hypertrophic cardiomyopathy, MONDO:0005045) PMID:30681346 PMID:20801532
- JPH2 (junctophilin 2): green, (monoallelic; Cardiomyopathy, hypertrophic, MIM#613873) PMID:30681346 PMID:17509612
- ALPK3 (alpha kinase 3): green, (both monoallelic and biallelic (but biallelic mutations cause a more severe disease form); Cardiomyopathy, familial hypertrophic 27, MIM#	618052) PMID:26846950 PMID:27106955
- KLF10 (KLF transcription factor 10): red, (monoallelic; Hypertrophic cardiomyopathy MONDO:0005045, KLF10-related)
- TCAP (titin-cap): red, (monoallelic; Cardiomyopathy, hypertrophic, 25, MIM#	607487) PMID:16352453 PMID:15582318
- ANKRD1 (ankyrin repeat domain 1): red, (monoallelic; Hypertrophic cardiomyopathy, MONDO:0005045) PMID:30681346
- FLNC (filamin C): green, (monoallelic; Cardiomyopathy, familial hypertrophic, 26) PMID:31924696 PMID:28356264
- MYOZ2 (myozenin 2): red, (monoallelic; Hypertrophic cardiomyopathy, MONDO:0005045) PMID:17347475 PMID:18591919
- TULP3 (TUB like protein 3): amber, (biallelic; Hepatorenocardiac degenerative fibrosis, MIM# 619902)
- FXN (frataxin): green, (biallelic; Friedreich ataxia MIM#229300)
- FHL1 (four and a half LIM domains 1): green, (x-linked; Emery-Dreifuss muscular dystrophy 6, X-linked, MIM#	300696)
- CASQ2 (calsequestrin 2): red, (monoallelic; Hypertrophic cardiomyopathy, MONDO:0005045)
- MYL2 (myosin light chain 2): green, (monoallelic; Cardiomyopathy, hypertrophic, 10, MIM#	608758) PMID:30681346
- CALR3 (calreticulin 3): red, (monoallelic; Hypertrophic cardiomyopathy, MONDO:0005045) PMID:29988065
- DNAJB4 (DnaJ heat shock protein family (Hsp40) member B4): red, (biallelic; Myopathy, MONDO:0005336, DNAJB4-related)
- NEBL (nebulette): amber, (monoallelic; Hypertrophic cardiomyopathy; dilated cardiomyopathy) PMID:27186169
- RYR2 (ryanodine receptor 2): red, (monoallelic; Hypertrophic cardiomyopathy) PMID:30681346 PMID:26573135
- TNNT2 (troponin T2, cardiac type): green, (monoallelic; Cardiomyopathy, hypertrophic, 2, MIM#	115195) PMID:30681346
- MYLK2 (myosin light chain kinase 2): red, (other; Cardiomyopathy, hypertrophic, 1, digenic, 192600) PMID:11733062 PMID:24082139
- CACNA1C (calcium voltage-gated channel subunit alpha1 C): green, (monoallelic; Hypertrophic cardiomyopathy, MONDO:0005045, CACNA1C-related) PMID:26253506 PMID:28490369
- PTPN11 (protein tyrosine phosphatase non-receptor type 11): green, (monoallelic; Noonan syndrome 1 MIM# 163950) PMID:39132495
- ADIPOR1 (adiponectin receptor 1): amber, (monoallelic; Hypertrophic cardiomyopathy, MONDO:0005045, ADIPOR1-related) PMID:33523960
- GYG1 (glycogenin 1): amber, (biallelic; Hypertrophic Cardiomyopathy) PMID:27718144 PMID:20357282
- PRKAG2 (protein kinase AMP-activated non-catalytic subunit gamma 2): green, (monoallelic; Cardiomyopathy, hypertrophic 6, MIM# 600858) PMID:30681346
- CSRP3 (cysteine and glycine rich protein 3): green, (monoallelic; Cardiomyopathy, hypertrophic, 12, MIM#	612124) PMID:18505755 PMID:30681346
- MYBPC3 (myosin binding protein C3): green, (both monoallelic and biallelic (but biallelic mutations cause a more severe disease form); Cardiomyopathy, dilated, 1MM, 615396; Cardiomyopathy, hypertrophic, 4, 115197) PMID:20378854 PMID:30681346
